Regulator: Men1 (multiple endocrine neoplasia 1)
Species: Mus musculus
Database: RegNetwork

Targets (19):
Mll2, Nfe2, Fancd2, H3c7, Jund, Wdr5, Cdkn2b, H3c10, H3c11, Runx2, H3f3a, Pparg, Rbbp5, Igfbp2, H3c8, Rpa1, Prl, Smad5, Smad4
